Organism: Homo sapiens
Source: DisGeNET, curated associations
Class: Disease or Syndrome

Associated genes (12):
- CACNA1F (calcium voltage-gated channel subunit alpha1 F): score 0.30; CTD; 0 papers
- GNAT1 (G protein subunit alpha transducin 1): score 0.30; CTD; 0 papers
- GNB3 (G protein subunit beta 3): score 0.30; CTD; 0 papers
- GRM6 (glutamate metabotropic receptor 6): score 0.30; CTD; 0 papers
- TRPM1 (transient receptor potential cation channel subfamily M member 1): score 0.30; CTD; 0 papers
- PDE6B (phosphodiesterase 6B): score 0.30; CTD; 1 papers
- RHO (rhodopsin): score 0.30; CTD; 1 papers
- SAG (S-antigen visual arrestin): score 0.30; CTD; 1 papers
- SLC24A1 (solute carrier family 24 member 1): score 0.30; CTD; 0 papers
- NYX (nyctalopin): score 0.30; CTD; 0 papers
- LRIT3 (leucine rich repeat, Ig-like and transmembrane domains 3): score 0.30; CTD; 0 papers
- GPR179 (G protein-coupled receptor 179): score 0.30; CTD; 0 papers

Disease: NIGHT BLINDNESS, CONGENITAL STATIONARY, TYPE 2B (disorder)
UMLS: C1864877
